Organism: Caenorhabditis elegans
Source: Gene Ontology annotations
Aspect: biological process
Evidence codes: IBA biological aspect of ancestor; IDA direct assay; IEA electronic annotation; IGI genetic interaction; IMP mutant phenotype; ISS sequence or structural similarity

Genes annotated directly (8):
- let-23 (Receptor tyrosine-protein kinase let-23;receptor protein-tyrosine kinase): involved in, IDA PMID:26060020; IDA PMID:29358026; IBA; ISS PMID:1979659
- let-60 (Ras protein let-60): involved in, IGI with let-23 PMID:2257629; IBA
- lin-3 (EGF-like domain-containing protein;Protein lin-3): involved in, IGI with let-23 PMID:1641037; IDA PMID:26060020; IDA PMID:29358026; ISS PMID:1641037
- lin-7 (Protein lin-7 homolog): involved in, IMP PMID:8612272
- ral-1 (small monomeric GTPase): involved in, IGI with let-23 PMID:21238927; IGI with let-60 PMID:21238927; IGI with lin-3 PMID:21238927; IGI with lin-45 PMID:21238927
- rgl-1 (Ral guanine nucleotide dissociation stimulator-like 1): involved in, IGI with let-23 PMID:21238927; IGI with let-60 PMID:21238927; IGI with lin-3 PMID:21238927; IGI with lin-45 PMID:21238927
- sem-5 (Sex muscle abnormal protein 5): involved in, IGI with lin-15B, lin-15A PMID:1372395; IMP PMID:1372395; IEA
- sos-1 (Son of sevenless homolog): involved in, IGI with let-60 PMID:10880441

GO term: epidermal growth factor receptor signaling pathway
The series of molecular signals initiated by binding of a ligand to the tyrosine kinase receptor EGFR (ERBB1) on the surface of a cell. The pathway ends with regulation of a downstream cellular process, e.g. transcription.
Identifier: GO:0007173
Synonyms: EGF receptor signaling pathway; EGF receptor signalling pathway; EGFR signaling pathway; epidermal growth factor receptor signalling pathway; ERBB1 signaling pathway; receptor tyrosine-protein kinase erbB-1 signaling pathway
Parent terms: is a ERBB signaling pathway
